Gene set: GOBP_INTERLEUKIN_5_PRODUCTION
Species: Homo sapiens
Database: MSigDB 2026.2.Hs, GO biological process
Description: interleukin-5 production
Exact source: GO:0032634

Members (19):
CRLF2, IL17RB, GATA3, IFNA2, LEF1, IL9, IL17RA, IL33R, PRKCZ, TRAF3IP2, TSLP, IL1RAP, TNFRSF21, PDE4D, IL17B, LILRB4, RARA, IL33, IFNL1
